Th1-Cells Activation and Proliferation in Atherosclerosis
Homo sapiens, Enrichr library Elsevier Pathway Collection

Set type: genes taking part in a curated pathway
Resource: http://www.transgene.ru/disease-pathways/

Genes (72):
MALT1, MAP2K2, CD28, TYK2, ZAP70, TLR7, IL27, MAP3K8, TBX21, IL18RAP, ITPR1, JAK1, RAF1, MAP2K7, IL12RB2, IL2, MAPK14, IRAK4, MAP2K1, IL12RB1, IL27RA, STAT1, IRAK1, SOS1, CARD11,
CD4, JAK3, GRAP2, PDPK1, IFNGR2, MYD88, FYN, MAP3K7, LCK, PLCG1, IL2RA, BCL10, IL12B, CD3E, GRB2, FCER1G, CD80, IL2RG, CD3G, AKT1, MAPK1, STAT4, NFKBIA, IFNGR1, CD86,
CD40, TLR9, PRKCQ, MAPK3, LAT, CD40LG, CD3D, LTA, PTPRC, IL2RB, IFNG, TRA, TRB, MAPK9, MAP3K14, IL18, ICOS, STAT5A, CD247, JAK2, IL18R1, TRAF6
